Organism: Homo sapiens
Source: Enrichr library GO Biological Process 2026
Set type: genes annotated to a Gene Ontology biological process
Resource: http://www.geneontology.org/

Genes (9):
- CDK2AP2 (cyclin dependent kinase 2 associated protein 2)
- ESRRB (estrogen related receptor beta)
- EVI2B (ecotropic viral integration site 2B)
- MLLT3 (MLLT3 super elongation complex subunit)
- NCOA3 (nuclear receptor coactivator 3)
- PRDM15 (PR/SET domain 15)
- SFRP2 (secreted frizzled related protein 2)
- SMYD5 (SMYD family member 5)
- YME1L1 (YME1 like 1 ATPase)

Gene list: Regulation of Stem Cell Division (GO:2000035)
